GO term: protein-macromolecule adaptor activity
Species: Danio rerio
Database: Gene Ontology annotations
Description: An adaptor activity that brings together two or more macromolecules in contact, permitting those molecules to function in a coordinated way. The adaptor can bring together two proteins, or a protein and another macromolecule such as a lipid or a nucleic acid.
Identifier: GO:0030674
Synonyms: protein binding, bridging
Parent terms: is a molecular adaptor activity
Child terms with annotated genes: soluble NSF attachment protein activity (2); SNAP receptor activity (31); cytoskeletal adaptor activity (10); signaling adaptor activity (60); protein-membrane adaptor activity (25); ubiquitin-like protein reader activity (7); cargo adaptor activity (14); chromatin-protein adaptor activity (42); kinetochore adaptor activity (1); protein-RNA adaptor activity (17); molecular condensate scaffold activity (9); enzyme-substrate adaptor activity (62); autophagy cargo adaptor activity (3)
Aspect: molecular function
Evidence codes: IBA biological aspect of ancestor; IDA direct assay; IEA electronic annotation; IMP mutant phenotype; IPI physical interaction; ISS sequence or structural similarity

Genes annotated directly (7):
- cox7a2l (cytochrome c oxidase subunit 7A2 like): enables, IMP (has input respiratory chain complex IV; has input respiratory chain complex III; part of mitochondrial respirasome assembly) PMID:32496654; IBA
- hspa8 (heat shock protein 8): enables, ISS
- ints6l (integrator complex subunit 6 like): enables, ISS; IBA
- nipsnap1 (nipsnap homolog 1 (C. elegans)): enables, ISS; IBA
- nipsnap2 (nipsnap homolog 2): enables, ISS; IBA
- nup210 (nucleoporin 210): enables, IDA (part of nuclear pore; has input RNA polymerase II transcription regulator complex; directly positively regulates DNA-binding transcription factor activity, RNA polymerase II-specific) PMID:28586646; IPI with trip6 (part of nuclear pore; has input RNA polymerase II transcription regulator complex; directly positively regulates DNA-binding transcription factor activity, RNA polymerase II-specific) PMID:28586646
- steep1 (STING1 ER exit protein 1): enables, ISS

Genes annotated directly: enables, IBA (85):
ehd3, cox7a2b, si:ch211-266g18.10, gid8b, chpfb, ints4, cox7a1, rimbp2b, ndc1, raph1a, sh3d19, ccdc134, golga5, eps15l1a, patl1, cnksr2b, wdr45, fga, tcap, aph1b, pls3, reps1, hsh2d, srrt, dtl,
ehd2a, gid8a, baiap2l1b, chpf2, pdzd11, itsn2a, rptor, sh2d4bb, epc1a, si:ch73-109i22.2, mcur1, becn1, snx27a, si:ch211-11k18.4, baiap2a, strip1, itsn1, strip2, raph1b, sh3glb2b, si:ch211-26b3.4, prpf31, sorbs3, nipsnap3a, thoc5,
sh2d4a, chpfa, pex5lb, ostc, cd2ap, sh3bgrl2, strn3, baiap2l2b, mnmip1, lin7a, msl1a, tmed8, sh3glb1a, hcst, snx17, patl2, lcp1, baiap2l1a, ranbp10, sh3gl1b, grb7, pls1, cep55l, strn4, sh3bgr,
msl1b, ranbp9, sh2d4ba, tmem81, wipi2, sorbs2b, clnk, wdr45b, reps2, vps18

Genes annotated directly: enables, IEA (5):
- fscn2a (fascin actin-bundling protein 2, retinal a)
- fadd (Fas associated via death domain)
- fscn1b (fascin actin-bundling protein 1b)
- traf2a (Tnf receptor-associated factor 2a)
- traf2b (Tnf receptor-associated factor 2b)

Further genes annotated to more specific terms (275):
abi1a, abi1b, abi2a, abi2b, abi3a, abi3b, adrm1, akap10, akap13b, akap6, alkbh5, ambra1a, ambra1b, amer1, amer2, anapc7, ankrd13a, ankrd13b, ankrd13d, ap1g2, ap1m1, ap1s3a, ap2a1, ap2m1a, ap2m1b,
ap4e1, asb11, atg14, baiap2b, baz2a, bet1, bet1l, bicd1a, bicd2a, bicd2b, bnip1a, bnip1b, bnip3, bnip4, brd1b, brd3a, brd4, brd7, brd9, brpf3a, brpf3b, c1qbp, card14, card9, cdc50aa,
cdyl, cep57l1, chd1l, cog3, crbn, dab2, dcaf12, dcaf13, dctn2, ddrgk1, dnajc2, dok1a, dok2, dok3, edc3, edc4, elavl1a, elavl1b, elavl2, elavl3, elavl4, enc1, fan1, fbxl3l, fbxl8,
fbxo10, fbxo22, fbxo38, fbxo45, fbxo48, fbxo9, fbxw11b, fem1a, fem1c, frs2a, frs2b, frs3, fxr1, gab1, gab3, get1, gnb1a, gnb2, gnb3a, gnb4b, gnb5a, gnb5b, golph3b, gosr1, gpr161a,
grb10b, hdgfl2, hip1, hip1rb, hpf1, igf2bp1, igf2bp3, irs1, irs2b, irs4a, irs4b, ivns1abpa, ivns1abpb, jade1, jade2, jade3, kbtbd12, kbtbd8, kdm6bb, keap1a, keap1b, klhl10a, klhl12, klhl15, klhl17,
klhl2, klhl20, klhl21, klhl24a, klhl26, klhl29, klhl3, klhl35, klhl36, klhl38a, klhl38b, klhl40a, klhl40b, klhl41a, klhl41b, klhl5, klhl6, lamtor2, lrwd1, magi2a, mapk8ip1a, mapk8ip1b, mapk8ip2, mapk8ip3, mavs,
mbd1a, mbd1b, mdc1, mki67, mllt10, myoz1b, napbb, napga, nbn, nck1a, nck1b, ndc80, nherf1b, nherf2, nmnat2, pdzk1, pef1, phf14, phf2, phf8, ppp1r9a, ppp1r9ala, ppp1r9alb, ppp1r9ba, ppp2r2d,
prkcbp1l, qtrt2, rab40b, rad17, rag2, retreg2, samd14, sarm1, sb:cb81, scrib, sec16a, sec22ba, sec22bb, setdb1a, setdb1b, sh2b2, sh2b3, sh3rf1, shank2b, shank3b, si:ch211-204c21.1, si:ch211-256e16.3, si:ch211-260e23.9, si:ch211-274p24.2, si:ch211-284e13.4,
si:ch73-234b20.5, si:ch73-335l21.1, si:dkey-12j5.1, si:dkey-17m8.1, si:dkey-17o15.2, si:dkey-229b18.3, si:dkey-23n7.10, si:rp71-68n21.9, skp2, sla2a, snap23.1, snap23.2, snap25a, snap25b, snap29, snap47, socs6a, spag9a, spag9b, spata18, spata2, spina, spsb4a, stap2a, stap2b,
stx12, stx12l, stx16, stx17, stx18, stx1a, stx2a, stx2b, stx3a, stx5al, stx7l, sun1b, sun2, suv39h1a, syne1a, tdrd3, thumpd1, tonsl, topbp1, tp53, tp53bp1, tp53inp2b, tradd, traf1, traf5,
traf6, tsnare1, tut1, uhrf1, uimc1, use1, uvssa, vamp5, vamp7, vps29, vps35, vps41, vti1a, wdr59, ybx1, ykt6, ythdf2, zfp36l1a, zfp36l2, zgc:114130, zgc:152774, zgc:158689, zgc:162730, zmynd11, zmynd8
